# Glossitis, Benign Migratory

Organism: Homo sapiens
Source: DisGeNET, all sources
Class: Disease or Syndrome

Score below 0.1, mostly text-mined (53):
IFNG, IL6, TNF, HLA-C, IL1B, CXCL8, CXCL10, CXCL9, MMP9, ANXA1, CCNH, CD8B, CRP, DYNC1H1, EGF, EPHA5, FCN2, GCHFR, CXCL1, HLA-A, HLA-B, HNRNPD, IL1A, IL10, IL12A,
IL17A, MMP10, MNAT1, PAM, PRH1, PRH2, CCL3, CCL4, CXCL11, SPRR2A, TLR1, VEGFA, CDK5R1, CXCL13, DCTN3, CHP1, PHB2, LRIT1, IL36RN, HPGDS, IL23A, NUP37, SHCBP1, CDCA5, SLCO6A1,
UBXN2B, GSTK1, UPK3B

UMLS: C0017677
